Organism: Homo sapiens
Source: Gene Ontology annotations
Aspect: cellular component
Evidence codes: IEA electronic annotation; IMP mutant phenotype

Genes annotated directly (1):
- KCNH2: part of, IMP PMID:14525949

Genes annotated directly: part of, IEA (4):
KCNJ3, KCNJ5, KCNJ9, KCNK1

GO term: inward rectifier potassium channel complex
A protein complex which is capable of inward rectifier potassium channel activity.
Identifier: GO:1902937
Parent terms: is a voltage-gated potassium channel complex
